Gene set: Kernicterus
Species: Homo sapiens
Database: Enrichr library Jensen DISEASES
Set type: genes associated with a disease
Resource: http://diseases.jensenlab.org/

Genes (11):
- THOC6 (THO complex subunit 6)
- RHD (Rh blood group D antigen)
- RHCE (Rh blood group CcEe antigens)
- UGT1A1 (UDP glucuronosyltransferase family 1 member A1)
- NT5C1A (5'-nucleotidase, cytosolic IA)
- PNKD (PNKD metallo-beta-lactamase domain containing)
- SLC35A2 (solute carrier family 35 member A2)
- ABCC1 (ATP binding cassette subfamily C member 1 (ABCC1 blood group))
- UGT1A6 (UDP glucuronosyltransferase family 1 member A6)
- HAL (histidine ammonia-lyase)
- EPB42 (erythrocyte membrane protein band 4.2)
